CNPY2 (Homo sapiens): relations recorded in MSigDB transcription factor motif sets

CNPY2 has its expression controlled by AHR; ELF2; ETS2; MYC; TFDP1; ZHX2.